Phenotype: mesocardia
Species: Mus musculus
Database: Mouse Genome Informatics, Mammalian Phenotype annotations of single-gene genotypes
Description: congenital defect in which the heart is located in the middle of the thorax instead of on the left side (levocardia, the normal position)
Identifier: MP:0000650
Parent terms: is a abnormal heart position or orientation

Genes whose perturbation gives this phenotype (28):
- Lama5 (laminin, alpha 5): Lama5<b2b2966.1Clo>/Lama5<b2b2966.1Clo>
- Cfc1 (cryptic, EGF-CFC family member 1): Cfc1<tm1Mms>/Cfc1<tm1Mms> PMID:10521397; Cfc1<b2b970Clo>/Cfc1<b2b970Clo>
- Megf8 (multiple EGF-like-domains 8): Megf8<hlb611>/Megf8<hlb611> PMID:19218456; Megf8<hlb611>/Megf8<hlb611> PMID:18043505; b2b1702Clo/b2b1702Clo
- Tbc1d32 (TBC1 domain family, member 32): Tbc1d32<b2b2284Clo>/Tbc1d32<b2b2284Clo>
- gpg5: gpg5/gpg5 PMID:19235720
- Psme4 (proteasome (prosome, macropain) activator subunit 4): Psme4<b2b1508Clo>/Psme4<b2b1508Clo>
- Cited2 (Cbp/p300-interacting transactivator, with Glu/Asp-rich carboxy-terminal domain, 2): Cited2<tm1Bha>/Cited2<tm1Bha> PMID:15475956
- b2b227Clo: b2b227Clo/b2b227Clo
- Zic2 (zinc finger protein of the cerebellum 2): Zic2<iso>/Zic2<iso> PMID:29992973
- b2b2821Clo: b2b2821Clo/b2b2821Clo
- gpg1: gpg1/gpg1 PMID:19235720
- gpg2: gpg2/gpg2 PMID:19235720
- Pcsk5 (proprotein convertase subtilisin/kexin type 5): Pcsk5<b2b585Clo>/Pcsk5<b2b585Clo>; Pcsk5<b2b1549Clo>/Pcsk5<b2b1549Clo>
- Nat8f5 (N-acetyltransferase 8 (GCN5-related) family member 5): Nat8f5<b2b1702.1Clo>/Nat8f5<b2b1702.1Clo>
- lrm2: lrm2/lrm2 PMID:19235720
- Dnah5 (dynein, axonemal, heavy chain 5): Dnah5<hlb612>/Dnah5<hlb612> PMID:18037990; Dnah5<b2b601Clo>/Dnah5<b2b601Clo>; Dnah5<b2b2925Clo>/Dnah5<b2b2925Clo>
- lrm1: lrm1/lrm1 PMID:19235720
- Mosmo (modulator of smoothened): Mosmo<em1Rroh>/Mosmo<em1Rroh> PMID:34486668
- Odad2 (outer dynein arm docking complex subunit 2): Odad2<b2b227.1Clo>/Odad2<b2b227.1Clo>
- Dnah11 (dynein, axonemal, heavy chain 11): Dnah11<lrm5>/Dnah11<lrm5> PMID:19235720
- b2b2966Clo: b2b2966Clo/b2b2966Clo
- Acvr2b (activin receptor IIB): Acvr2b<tm1Enl>/Acvr2b<tm1Enl> PMID:9242489
- Mgrn1 (mahogunin, ring finger 1): Mgrn1<md-nc>/Mgrn1<md-nc> PMID:17075880; Mgrn1<md-2J>/Mgrn1<md-2J> PMID:17075880
- Pierce1 (piercer of microtubule wall 1): Pierce1<Gt(OST3440)Lex>/Pierce1<Gt(OST3440)Lex> PMID:27305836
- gpg3: gpg3/gpg3 PMID:19235720
- Foxh1 (forkhead box H1): Foxh1<b2b2662Clo>/Foxh1<b2b2662Clo>
- Pkd2 (polycystin 2, transient receptor potential cation channel): Pkd2<lrm4>/Pkd2<lrm4> PMID:19235720
- Rfx3 (regulatory factor X, 3 (influences HLA class II expression)): Rfx3<tm1.1Wrth>/Rfx3<tm1.1Wrth> PMID:15121860; Rfx3<tm2.1Wrth>/Rfx3<tm2.1Wrth> PMID:15121860
